Organism: Mus musculus
Source: Enrichr library MGI Mammalian Phenotype 2017
Set type: genes associated with a phenotype

Genes (272):
Gpr3 Wwtr1 Hba-x Map3k2 Fancc T Pomgnt1 Lamp2 Atat1 Cdh23 Snai2 Ptpn11 Ptprs THUMPD3-AS1 Pde4d Ahr Pa2g4 Fkbp4 Il11ra1 Tiparp Lrpap1 Chrna7 Usp2 Sult1e1 Tekt4
Camk4 Ptgs2 Sgta Ghrh S1pr3 Atp8b3 Sfrp4 Alkbh1 Parp1 KHDC3L Ophn1 Ar Asph Spred2 Mep1a Tnp1 Kit Epha4 Foxn1 Nr2f2 Magel2 Adcyap1 Ambp Pank2 Sycp3
Kitl Tac2 Csf1 Acadl Pla2g4a Rnf8 Ube3a Gja1 Bub1 Hsf2 Myc AKR1C3 Xrcc6 Dmd Ifng Edaradd Col1a1 Thra Gpd2 Ifitm5 Fshr Cdc14b B3gnt5 Ip6k3 Nfatc3
Pah Eif4h Oprm1 Rnf141 Mos S1pr2 Mrc1 Ptger2 Kpna1 Lipc Hbb Efemp1 Smad5 Insl6 Adcy3 Nhlh2 Sycp2l Zp1 Nsun7 Nsmf Rnf168 Dnah11 Oxtr F10 Selenop
Cln8 Irs4 Nkd2 Insl5 B4galt1 Fus Oca2 Ptx3 Zfp42 Aldh2 Smc6 Fst Pttg1 Smad7 Chst15 Sycp2 Thbs1 Fzd1 Inka1 Chst10 Esr2 Trim28 Tex19.1 Tert Ramp2
Sulf2 Taf7l Adamts1 Hoxa11 Panx3 Pex7 Csf2 Smarcad1 Stx2 Gmcl1 Bmp4 Hsd17b1 Srd5a1 Cd59a Mtdh Fanca Cbs Gcgr Hoxa10 Nfkb2 Ctnnb1 Mep1b Tet1 Atxn2 Nos3
Celf1 Ndufs6 Asb4 Gsta4 Serpinc1 Cd320 Per2 Nos2 Wnt6 Adra1b Arid4a Mark2 Nrg2 Plag1 Ncoa6 Aurkc Trp53bp1 Mgrn1 Npm2 Pla2g3 Frem2 Trim32 Mbd2 Igfbp7 Gprc6a
Npr2 Hmmr Cacna1a Ywhae Ncoa2 Nherf1 Aplnr Pcsk4 Eif2ak4 Nxf2 Arsb Safb Ceacam10 Atp7a Traf4 Igf2r Akt1 Slc35c1 Oas1b Vegfa Cables1 Dll3 Strbp Timp1 Gabrd
Mitf Tcl1 Per1 Tsx Cyp2j5 Bmp2 Npepps Clic4 Tnp2 Cd9 Best1 Kcnma1 Etnk2 Gba2 Baz1b Cd24a Rad50 Xrcc5 Khdrbs3 Mmp9 Hook1 Acsl4 Astl Sod1 Lin28a
Ccnb2 Dlk1 Ncoa3 Bmp15 Sox8 Ttll5 Faap20 Cxcl14 P2rx1 Cftr Rad51c Tns1 Ghr Mfge8 Mmp12 Rad23b Mdc1 Ace Mak Nkd1 Atp2a2 Lbh Cask Agtpbp1 Akap1
Rad21l Nr1d1 Pin1 Mtf2 Lpar3 Ube2q1 Gpx4 Alpi Mpp1 Otx2 Gabra1 Brip1 Grhl2 Eif2s2 Gdf5 Tsix Bcl2l1 Slc2a8 Hexa Top3b Slc2a3 Slc13a1

Set: MP:0001935 decreased litter size
